Organism: Homo sapiens
Source: Harmonizome dataset GDSC Cell Line Gene Expression Profiles
Set type: cell line
Association: gene-cell line associations by differential expression of gene across cell lines
Measurement: gene expression by microarray

High expression (202):
ABCC9, KCNIP1, RHOT1, SHMT1, MICU1, PPM1B, CLDN16, UXS1, SLC17A1, ACSM3, PADI3, STAT4, COLEC10, KCNJ8, RAB29, WASHC4, GTF2I, CARF, GFRA1, RARRES2, PRDX3, PTPN11, HAVCR1, SLC17A3, SLC2A2,
PLCB4, LACTB2, AMACR, HKDC1, CASD1, ANXA7, RPE, ITGB6, DOCK1, PDZK1, TOM1L1, EML4, MPC2, PTH, AP1S1, AGPAT4, TMEM144, SRY, MAL, TPK1, CRISPLD2, PRKAG2, GLUD2, GIT2, CHRNB1,
NUDT13, EPHA7, GJC1, CCNK, DCAF6, PAX2, MAP1LC3C, CORO1C, MYO1E, CYP2A7P1, SQOR, FXYD2, FABP3, DBI, SCYL2, ISCU, IQCK, TWSG1, UGT2B28, PALS2, RHOB, ADAP2, UEVLD, KL, TNFAIP1,
RRAD, CRYM, ACAD10, HSPA12A, ADAMTS3, PLEKHA2, PCBD1, TRIM38, MOB1A, ARL1, CAVIN2, CRYZ, SLC4A4, POGLUT2, ZNF214, NEU1, SLC25A3, NR1H4, NHEJ1, IFT56, SDHC, DHX32, EPHB1, GJD2, NPC1,
RBPJL, GRM5, CRY1, IRF5, SLCO4C1, ALDH1A1, PKD2, MRPS33, HNF4G, GPR39, ATP8B3, ACVR1, GLRX3, SERPINC1, CYRIA, SEC14L4, TWF1, FHL2, LTA4H, ATRNL1, MALT1, CNTN6, MAP3K12, RYR3, SGCE,
SSTR3, ZNF277, GLS, GFM1, CEP290, PARD3, IFT22, STAT1, KIR3DX1, PTPN4, GRB14, MPZL1, SCN9A, LAPTM4A, MATN3, CDKL2, MOXD1, GFAP, KIAA0753, UBE2H, SYPL1, HOXD12, DERA, CRYBA1, OMP,
OR7C1, MED21, YAF2, TFCP2, MGC4859, PBLD, DAZAP2, SYTL2, RAPGEF3, KCNQ4, ANKMY2, SPP1, MOCOS, DNAI4, NOX1, IL25, PFDN5, AQP2, BICC1, P2RX4, HEBP1, DLGAP1, AK5, DYNC2LI1, BBS9,
FGF2, TM4SF4, PTPN3, BET1, VPS54, NFE2L2, ITM2B, KCNJ15, SCCPDH, TPO, NPY5R, ARL4C, GDE1, NLGN1, FNDC8, CNOT1, KRIT1, PRODH2, FARP1, VCAN, AKR1B1, COL8A1, SCRN3, COX15, RBKS,
BMAL2, CYBRD1

Low expression (254):
MPC1, RRP1, MEF2D, EGLN2, TFPT, YTHDF1, MECP2, TNK2, ALG3, PAQR4, SMG7, DDX49, CDADC1, OR7E24, FYN, HAUS5, APOH, HYOU1, ARFGAP1, FANCE, EXOSC5, UPF1, COQ6, RALY, EPM2A,
POFUT1, KLK5, PUF60, GAREM1, SEC61B, SF3A2, SSBP3, RAE1, ZBED1, SUPT5H, LRP5L, ASCC2, GDI1, PPFIA1, TIMM44, SCAND1, ZBTB35, CSNK1E, CPNE1, HAP1, RPS28, PPP1R11, GAPVD1, THAP7, PTGDS,
CDK5RAP2, RNF114, ZBTB17, GRK6, TRPV6, FBXL6, COX8A, PGAP3, ATOSB, CACNA2D2, RPL37A, ABCF3, TSKS, RPAP1, CDK3, FUBP3, KPTN, PDSS1, GNAZ, MANF, SMG5, VPS37C, SSR4, TFRC, SND1-IT1,
YIPF2, PRKAR2A, CNKSR1, MED27, STATH, ELOA, BRD2, FURIN, UCKL1, PSMA7, NOTCH4, CALR, PPP2R2B, HILPDA, NUMA1, INTS5, ZNF266, BRF1, ATP6V0B, CYP17A1, DNAJC15, BRD4, ARHGEF1, BACH2, FTSJ1,
SENP5, TRAF4, PART1, PITPNC1, SLC52A2, REEP4, KDM2A, SLC66A2, NOTCH1, ZNF668, DCXR, IL23A, DDX24, H3C4, ENTR1, RCAN3, AGO2, HDAC7, GABPB1-IT1, SPHK2, SCAF4, UBQLN2, TTI1, NAG18, RPN2,
LAS1L, TRIB2, TRAPPC4, PANK4, NDUFS6, ZNF432, PPP6C, PPP6R2, PAK1IP1, MAP2K2, SEC16A, NRF1, PIN1P1, AKR1B10, DPP6, EDF1, G3BP1, GMEB1, GLRA1, ATXN3, SNRPD3, BMP6, SLC4A5, SMPD2, EXOC6B,
GANAB, JMJD4, YRDC, H3C10, EIF2B5, ADAM21, FOXO1, CPSF1, AHDC1, KHNYN, PIK3R5, ACOT8, PTCD1, ZNF415, SIRAL2, SZT2, ARHGEF4, CLTB, RAB14, PLXNA3, TBC1D10B, CMKLR2, CDH8, FAM53B, ZNF442,
ABCG1, CRELD2, STRN4, CYP4F3, WDR70, PBRM1, ZBTB7A, ASPN, ZNF532, USP4, TMF1, ATG4A, PRPF19, RHOBTB2, NELFB, AKAP8, SART1, FARSA, SAA4, TSSC4, TMC5, SLC3A2, RUNX3, DGKZ, USP20,
RAD23A, RALGPS1, GNL2, FLJ11292, EIF1AX, DHX35, UBIAD1, ATF5, ATP6AP1, ATP13A1, PSMD13, XAF1, SETD1A, ZNF16, JARID2, NAA10, REXO4, NXPH4, WDR46, POLR2H, RPS6KB2, PDE6C, RBM4, EIF4G1, SEMA6D,
SF3A1, RING1, ANO1, MAN1B1, ARFIP2, MEA1, MAFG, PPCDC, HAPLN1, FBXW4P1, GATA3, FOCAD, PIN4, OR2B2, NTRK2, ZMYM3, MAK, PWWP2A, TBCCD1, HIPK3, SCAMP4, GK2, SMARCB1, IFNA2, CLSPN,
HYI, SNTG1, LARP1, FKBP1B

Gene set: ACHN
